mitochondrial complex I deficiency, nuclear type 1
Homo sapiens, GenCC gene-disease validity submissions

Identifier: MONDO:0100224

Genes (2):
- FOXRED1 (FAD dependent oxidoreductase domain containing 1): strong (autosomal recessive, Labcorp Genetics (formerly Invitae)) PMID:6257446 PMID:20818383
- NDUFS4 (NADH:ubiquinone oxidoreductase subunit S4): strong (autosomal recessive, Labcorp Genetics (formerly Invitae)) PMID:10944442 PMID:11181577; strong (autosomal recessive, PanelApp Australia) PMID:10944442 PMID:11165261
